Organism: Homo sapiens
Source: miEAA, miRBase Seed family mature

microRNAs (1):
hsa-miR-577

microRNA set: AGAUAAA
